# abdominal ventral multidendritic neuron vdaD

Organism: Drosophila melanogaster
Source: Alliance of Genome Resources curated wild-type expression

Larval vdaD neuron with its soma in an abdominal segment. It does not persist into the adult stage (Shimono et al., 2009). It develops from a common precursor with the abdominal vesA neuron (Veling et al., 2019).

Genes expressed here (1):
- nompC (no mechanoreceptor potential C): (third instar larval stage, in situ reporter) PMID:21931740

Identifier: FBbt:00002565
Parent terms: is a larval ventral multidendritic neuron vdaD; is a larval abdominal ventral cluster group multidendritic neuron
